Organism: Homo sapiens
Source: Enrichr library PFOCR Pathways 2023
Set type: genes read from a pathway figure of a published paper
Resource: https://pfocr.wikipathways.org/

Genes (11):
- BMP2 (bone morphogenetic protein 2)
- BMP6 (bone morphogenetic protein 6)
- EPO (erythropoietin)
- ERFE (erythroferrone)
- HFE (homeostatic iron regulator)
- SMAD1 (SMAD family member 1)
- SMAD5 (SMAD family member 5)
- TF (transferrin)
- TFR2 (transferrin receptor 2)
- TMPRSS6 (transmembrane serine protease 6)
- TRF

Gene set: PMC6745947 F1
Study: PMC6745947
